microRNA set: ventral spinal cord interneuron specification (GO:0021521)
Species: Mus musculus
Database: miEAA, GO Annotations indirect mature

microRNAs (16):
mmu-miR-126a-5p, mmu-miR-17-5p, mmu-miR-1912-3p, mmu-miR-210-3p, mmu-miR-344d-3p, mmu-miR-344e-3p, mmu-miR-410-3p, mmu-miR-425-5p, mmu-miR-466d-5p, mmu-miR-466i-5p, mmu-miR-466k, mmu-miR-466l-5p, mmu-miR-574-5p, mmu-miR-669a-3-3p, mmu-miR-669a-3p, mmu-miR-669o-3p
